Gene list: akirin
Species: Drosophila melanogaster
Database: FlyEnrichr library GO Biological Process 2018
Set type: genes annotated to a Gene Ontology biological process

Genes (142):
- Max (Max)
- Mondo (mondo)
- shn (schnurri)
- lin-52 (lin-52)
- CG2120 (uncharacterized protein)
- onecut (onecut)
- tld (tolloid)
- Iswi (Imitation SWI)
- stwl (stonewall)
- ix (intersex)
- MED26 (Mediator complex subunit 26)
- MESR4 (Misexpression suppressor of ras 4)
- luna (luna)
- grh (grainy head)
- Sp1 (Sp1)
- per (period)
- tou (toutatis)
- mbf1 (multiprotein bridging factor 1)
- CG2116 (uncharacterized protein)
- Hr51 (Hormone receptor 51)
- peb (pebbled)
- MEP-1 (MEP-1)
- e(y)3 (enhancer of yellow 3)
- CG10631 (uncharacterized protein)
- cic (capicua)
- Cdk7 (Cyclin-dependent kinase 7)
- MED31 (Mediator complex subunit 31)
- abd-A (abdominal A)
- rhi (rhino)
- mav (maverick)
- Ets98B (Ets at 98B)
- escl (escl)
- jigr1 (jing interacting gene regulatory 1)
- magu (magu)
- HLH3B (Helix loop helix protein 3B)
- gro (groucho)
- CG43689 (uncharacterized protein)
- CG18011 (uncharacterized protein)
- Nup153 (Nucleoporin 153kD)
- tkv (thickveins)
- fru (fruitless)
- chinmo (Chronologically inappropriate morphogenesis)
- CG3407 (uncharacterized protein)
- CG10555 (uncharacterized protein)
- CG43347 (uncharacterized protein)
- MED25 (Mediator complex subunit 25)
- skd (skuld)
- sno (strawberry notch)
- zfh2 (Zn finger homeodomain 2)
- tor (torso)
- fd59A (forkhead domain 59A)
- su(sable) (suppressor of sable)
- hh (hedgehog)
- HLH4C (Helix loop helix protein 4C)
- MTA1-like (Metastasis associated 1-like)
- odd (odd skipped)
- CG6765 (uncharacterized protein)
- HP1b (Heterochromatin Protein 1b)
- dimm (dimmed)
- Ets65A (Ets at 65A)
- MED20 (Mediator complex subunit 20)
- cnk (connector enhancer of ksr)
- CG31224 (uncharacterized protein)
- CREG (Cellular Repressor of E1A-stimulated Genes)
- for (foraging)
- TfIIEalpha (Transcription factor IIEalpha)
- CG4404 (uncharacterized protein)
- fd96Cb (forkhead domain 96Cb)
- Ada1-1 (transcriptional Adaptor 1-1)
- zfh1 (Zn finger homeodomain 1)
- CG2129 (uncharacterized protein)
- spt4 (spt4)
- HP1c (Heterochromatin Protein 1c)
- TP53INP (Tumor protein p53 inducible nuclear protein)
- rib (ribbon)
- CG2113 (uncharacterized protein)
- Hr39 (Hormone receptor-like in 39)
- fd96Ca (forkhead domain 96Ca)
- toe (twin of eyg)
- Nulp1 (Nuclear localized protein 1)
- dpn (deadpan)
- Ets97D (Ets at 97D)
- tll (tailless)
- Spps (Sp1-like factor for pairing sensitive-silencing)
- acj6 (abnormal chemosensory jump 6)
- pygo (pygopus)
- ey (eyeless)
- Hr38 (Hormone receptor-like in 38)
- ftz (fushi tarazu)
- sna (snail)
- Smr (Smrter)
- dos (daughter of sevenless)
- MED27 (Mediator complex subunit 27)
- wuc (Wake-up-call)
- CG17385 (uncharacterized protein)
- dpp (decapentaplegic)
- CG32767 (uncharacterized protein)
- toy (twin of eyeless)
- Bap60 (Brahma associated protein 60kD)
- fog (folded gastrulation)
- Dlip3 (Dorsal interacting protein 3)
- htk (hat-trick)
- dally (division abnormally delayed)
- MED24 (Mediator complex subunit 24)
- ERR (estrogen-related receptor)
- CG12605 (uncharacterized protein)
- Myd88 (Myd88)
- CG1024 (uncharacterized protein)
- Cdk9 (Cyclin-dependent kinase 9)
- hb (hunchback)
- uri (unconventional prefoldin RPB5 interactor)
- cnc (cap-n-collar)
- bin (biniou)
- CG11723 (uncharacterized protein)
- sim (single-minded)
- esg (escargot)
- nau (nautilus)
- gt (giant)
- MED28 (Mediator complex subunit 28)
- emc (extra macrochaetae)
- MED23 (Mediator complex subunit 23)
- fd102C (forkhead domain 102C)
- Nup98-96 (Nucleoporin 98-96kD)
- NfI (Nuclear factor I)
- Elp4 (Elongator complex protein 4)
- Ada1-2 (transcriptional Adaptor 1-2)
- CG12769 (uncharacterized protein)
- Clk (Clock)
- Mad (Mothers against dpp)
- CG3630 (uncharacterized protein)
- cv-2 (crossveinless 2)
- gl (glass)
- esc (extra sexcombs)
- MED30 (Mediator complex subunit 30)
- Sos (Son of sevenless)
- MED21 (Mediator complex subunit 21)
- MED22 (Mediator complex subunit 22)
- CG31008 (uncharacterized protein)
- e(y)2 (enhancer of yellow 2)
- Sin3A (Sin3A)
- hth (homothorax)
- kn (knot)
